Organism: Gallus gallus
Source: Gene Ontology annotations
Aspect: biological process
Evidence codes: IEA electronic annotation

Genes annotated directly (2):
- COL5A1 (collagen type V alpha 1 chain): involved in, IEA
- DLL1 (delta like canonical Notch ligand 1): involved in, IEA

Further genes annotated to more specific terms (47):
A0A8V0XY91, ACHE, AGTPBP1, ATF4, CRB1, CRB2, DSCAM, DSCAML1, DZANK1, EFEMP1, EPHA2, FBN1, FBN2, FGF2, FOXN4, HIPK2, IFT122, KDM2B, LHX1, LRP5, MEGF11, MFAP2, MFAP5, PAX6, PHACTR4,
PROM1, PROX1, PTF1A, RORB, SAMD7, SDK1, SDK2, SHH, SIX3, SOX11, SOX12, STAT3, STRA6, TBX2, TDRD7, TH, THY1, TSPAN12, TWIST1, WNT2B, WNT9A, ZHX2

GO term: eye morphogenesis
The process in which the anatomical structures of the eye are generated and organized.
Identifier: GO:0048592
Parent terms: is a sensory organ morphogenesis; part of eye development
Child terms with annotated genes: eye photoreceptor cell differentiation (13); embryonic eye morphogenesis (17); post-embryonic eye morphogenesis (2); camera-type eye morphogenesis (40)
